# genistein

Organism: Homo sapiens
Source: DSigDB
Evidence: Therapeutic Target Database

Inhibitor (4):
ESR1, ESR2, TOP2B, TOP2A

Agonist (1):
- PPARG (peroxisome proliferator activated receptor gamma)

Drug s (1):
- PPARG (peroxisome proliferator activated receptor gamma)
